Phenotype: Interstitial pneumonitis
Species: Homo sapiens
Database: Human Phenotype Ontology gene annotations
Identifier: HP:0006515
Parent terms: is a Abnormal pulmonary interstitial morphology
Child terms with annotated genes: Lymphocytic interstitial pneumonia (4); Nonspecific interstitial pneumonia (3)

Genes with this phenotype in their diseases (14):
- SPINK5 (serine peptidase inhibitor Kazal type 5): Netherton syndrome (OMIM:256500, 1/1)
- STAT3 (signal transducer and activator of transcription 3): STAT3-related early-onset multisystem autoimmune disease (OMIM:615952, 3/13)
- DOCK2 (dedicator of cytokinesis 2): DOCK2 deficiency (OMIM:616433, 1/5)
- HCK (HCK proto-oncogene, Src family tyrosine kinase): autoinflammation with pulmonary and cutaneous vasculitis (OMIM:620296, 1/1)
- AIRE (autoimmune regulator): Autoimmune polyendocrinopathy type 1 (ORPHA:3453, occasional)
- SFTPC (surfactant protein C): surfactant metabolism dysfunction, pulmonary, 2 (OMIM:610913)
- SMPD1 (sphingomyelin phosphodiesterase 1): Chronic visceral acid sphingomyelinase deficiency (ORPHA:77293, frequent)
- TERT (telomerase reverse transcriptase): dyskeratosis congenita, autosomal dominant 1 (OMIM:127550, 1/12)
- SFTPB (surfactant protein B): Neonatal acute respiratory distress syndrome due to SP-B deficiency (ORPHA:217563, occasional)
- TERC (telomerase RNA component): dyskeratosis congenita, autosomal dominant 1 (OMIM:127550, 1/12)
- RAG1 (recombination activating 1): Atypical/leaky severe combined immunodeficiency due to partial RAG defect (ORPHA:231154, very frequent); Alpha/Beta T-Cell Lymphopenia with Gamma/Delta T-Cell Expansion, Severe Cytomegalovirus Infection, and Autoimmunity (OMIM:609889, 1/1)
- FOXP3 (forkhead box P3): Immune dysregulation-polyendocrinopathy-enteropathy-X-linked syndrome (ORPHA:37042, occasional)
- TINF2 (TERF1 interacting nuclear factor 2): dyskeratosis congenita, autosomal dominant 1 (OMIM:127550, 1/12)
- PLCG2 (phospholipase C gamma 2): autoinflammation-PLCG2-associated antibody deficiency-immune dysregulation (OMIM:614878, 2/2)

Further genes annotated to more specific terms (6):
ABCA3, HLA-DPB1, IL2RB, ITPR3, SFTPA1, STAT5B
